Organism: Homo sapiens
Source: miEAA, GO Annotations indirect mature

microRNAs (537):
hsa-let-7b-3p, hsa-let-7b-5p, hsa-let-7c-5p, hsa-miR-100-3p, hsa-miR-101-3p, hsa-miR-103a-3p, hsa-miR-106a-5p, hsa-miR-106b-5p, hsa-miR-107, hsa-miR-10a-5p, hsa-miR-10b-5p, hsa-miR-1184, hsa-miR-1207-3p, hsa-miR-1207-5p, hsa-miR-122-5p, hsa-miR-1228-3p, hsa-miR-1233-5p, hsa-miR-1244, hsa-miR-1247-3p, hsa-miR-1249-5p, hsa-miR-1251-3p, hsa-miR-1257, hsa-miR-1260b, hsa-miR-1263, hsa-miR-1270,
hsa-miR-1272, hsa-miR-1273h-5p, hsa-miR-1276, hsa-miR-1285-3p, hsa-miR-129-5p, hsa-miR-1292-3p, hsa-miR-1294, hsa-miR-1301-3p, hsa-miR-1304-3p, hsa-miR-1305, hsa-miR-1307-3p, hsa-miR-130a-5p, hsa-miR-132-3p, hsa-miR-136-5p, hsa-miR-139-3p, hsa-miR-140-5p, hsa-miR-142-5p, hsa-miR-143-3p, hsa-miR-143-5p, hsa-miR-1470, hsa-miR-148a-3p, hsa-miR-148a-5p, hsa-miR-148b-3p, hsa-miR-149-3p, hsa-miR-150-3p,
hsa-miR-150-5p, hsa-miR-155-5p, hsa-miR-15a-5p, hsa-miR-15b-5p, hsa-miR-16-5p, hsa-miR-17-5p, hsa-miR-1827, hsa-miR-183-5p, hsa-miR-186-3p, hsa-miR-188-3p, hsa-miR-18a-3p, hsa-miR-1909-3p, hsa-miR-190a-3p, hsa-miR-191-5p, hsa-miR-1910-3p, hsa-miR-1913, hsa-miR-1914-3p, hsa-miR-192-5p, hsa-miR-193b-3p, hsa-miR-195-5p, hsa-miR-196a-3p, hsa-miR-196a-5p, hsa-miR-19a-3p, hsa-miR-19b-3p, hsa-miR-200b-3p,
hsa-miR-202-5p, hsa-miR-204-5p, hsa-miR-205-5p, hsa-miR-208a-5p, hsa-miR-208b-5p, hsa-miR-20a-5p, hsa-miR-20b-3p, hsa-miR-20b-5p, hsa-miR-21-5p, hsa-miR-210-5p, hsa-miR-211-5p, hsa-miR-212-3p, hsa-miR-212-5p, hsa-miR-215-5p, hsa-miR-22-5p, hsa-miR-224-3p, hsa-miR-2276-5p, hsa-miR-23a-3p, hsa-miR-23b-3p, hsa-miR-23c, hsa-miR-24-3p, hsa-miR-2467-3p, hsa-miR-25-3p, hsa-miR-2681-5p, hsa-miR-26a-5p,
hsa-miR-26b-5p, hsa-miR-2861, hsa-miR-296-5p, hsa-miR-299-5p, hsa-miR-302c-5p, hsa-miR-30a-5p, hsa-miR-30b-3p, hsa-miR-30b-5p, hsa-miR-30c-1-3p, hsa-miR-30c-2-3p, hsa-miR-30c-5p, hsa-miR-30d-5p, hsa-miR-30e-5p, hsa-miR-31-3p, hsa-miR-31-5p, hsa-miR-3120-5p, hsa-miR-3121-3p, hsa-miR-3122, hsa-miR-3127-3p, hsa-miR-3130-3p, hsa-miR-3135b, hsa-miR-3140-3p, hsa-miR-3145-3p, hsa-miR-3148, hsa-miR-3149,
hsa-miR-3160-3p, hsa-miR-3163, hsa-miR-3180-5p, hsa-miR-3183, hsa-miR-3184-5p, hsa-miR-3187-5p, hsa-miR-3192-3p, hsa-miR-3194-3p, hsa-miR-32-5p, hsa-miR-3202, hsa-miR-320a-3p, hsa-miR-324-3p, hsa-miR-324-5p, hsa-miR-325, hsa-miR-328-3p, hsa-miR-329-3p, hsa-miR-329-5p, hsa-miR-335-3p, hsa-miR-335-5p, hsa-miR-337-3p, hsa-miR-338-5p, hsa-miR-339-5p, hsa-miR-33a-5p, hsa-miR-33b-5p, hsa-miR-340-5p,
hsa-miR-342-3p, hsa-miR-34a-5p, hsa-miR-34c-5p, hsa-miR-3611, hsa-miR-3612, hsa-miR-3613-3p, hsa-miR-3616-3p, hsa-miR-362-3p, hsa-miR-363-3p, hsa-miR-3652, hsa-miR-3655, hsa-miR-3664-5p, hsa-miR-3667-3p, hsa-miR-367-3p, hsa-miR-367-5p, hsa-miR-3680-3p, hsa-miR-3681-5p, hsa-miR-3688-5p, hsa-miR-3689a-3p, hsa-miR-3689b-3p, hsa-miR-3689c, hsa-miR-3689d, hsa-miR-369-3p, hsa-miR-3691-5p, hsa-miR-374a-5p,
hsa-miR-374b-5p, hsa-miR-375-3p, hsa-miR-376c-3p, hsa-miR-377-3p, hsa-miR-377-5p, hsa-miR-378a-3p, hsa-miR-3913-5p, hsa-miR-3914, hsa-miR-3923, hsa-miR-3929, hsa-miR-3941, hsa-miR-3976, hsa-miR-3978, hsa-miR-423-3p, hsa-miR-423-5p, hsa-miR-424-5p, hsa-miR-4252, hsa-miR-4257, hsa-miR-4258, hsa-miR-4265, hsa-miR-4271, hsa-miR-4284, hsa-miR-4289, hsa-miR-4292, hsa-miR-4296,
hsa-miR-4299, hsa-miR-4316, hsa-miR-432-3p, hsa-miR-4322, hsa-miR-4325, hsa-miR-4327, hsa-miR-4330, hsa-miR-4421, hsa-miR-4426, hsa-miR-4430, hsa-miR-4432, hsa-miR-4433a-3p, hsa-miR-4433a-5p, hsa-miR-4433b-5p, hsa-miR-4436b-3p, hsa-miR-4438, hsa-miR-4443, hsa-miR-4446-5p, hsa-miR-4469, hsa-miR-4478, hsa-miR-4487, hsa-miR-4496, hsa-miR-4497, hsa-miR-449a, hsa-miR-449b-5p,
hsa-miR-4501, hsa-miR-450a-1-3p, hsa-miR-450b-5p, hsa-miR-4511, hsa-miR-451b, hsa-miR-452-5p, hsa-miR-4520-3p, hsa-miR-4522, hsa-miR-4524a-3p, hsa-miR-4524a-5p, hsa-miR-4524b-5p, hsa-miR-4525, hsa-miR-4528, hsa-miR-4531, hsa-miR-4534, hsa-miR-4537, hsa-miR-455-3p, hsa-miR-455-5p, hsa-miR-4632-5p, hsa-miR-4635, hsa-miR-4638-5p, hsa-miR-4643, hsa-miR-4646-3p, hsa-miR-4647, hsa-miR-4648,
hsa-miR-4649-3p, hsa-miR-4654, hsa-miR-4655-5p, hsa-miR-4662a-5p, hsa-miR-4662b, hsa-miR-4667-3p, hsa-miR-4676-3p, hsa-miR-4684-3p, hsa-miR-4684-5p, hsa-miR-4687-3p, hsa-miR-4694-3p, hsa-miR-4694-5p, hsa-miR-4695-5p, hsa-miR-4696, hsa-miR-4698, hsa-miR-4699-3p, hsa-miR-4700-3p, hsa-miR-4701-5p, hsa-miR-4703-3p, hsa-miR-4707-3p, hsa-miR-4708-3p, hsa-miR-4708-5p, hsa-miR-4709-5p, hsa-miR-4716-3p, hsa-miR-4720-3p,
hsa-miR-4722-5p, hsa-miR-4723-3p, hsa-miR-4723-5p, hsa-miR-4725-3p, hsa-miR-4728-5p, hsa-miR-4731-5p, hsa-miR-4735-5p, hsa-miR-4736, hsa-miR-4738-3p, hsa-miR-4747-5p, hsa-miR-4755-5p, hsa-miR-4762-3p, hsa-miR-4763-3p, hsa-miR-4767, hsa-miR-4768-3p, hsa-miR-4769-5p, hsa-miR-4770, hsa-miR-4775, hsa-miR-4789-3p, hsa-miR-4793-3p, hsa-miR-4795-3p, hsa-miR-4797-5p, hsa-miR-4799-5p, hsa-miR-4804-3p, hsa-miR-484,
hsa-miR-485-5p, hsa-miR-495-3p, hsa-miR-497-5p, hsa-miR-5006-3p, hsa-miR-5010-5p, hsa-miR-5011-5p, hsa-miR-503-5p, hsa-miR-504-3p, hsa-miR-504-5p, hsa-miR-5047, hsa-miR-507, hsa-miR-508-5p, hsa-miR-5089-5p, hsa-miR-5189-5p, hsa-miR-5194, hsa-miR-5196-5p, hsa-miR-5197-3p, hsa-miR-519a-3p, hsa-miR-519b-3p, hsa-miR-519c-3p, hsa-miR-519d-3p, hsa-miR-520a-5p, hsa-miR-520g-5p, hsa-miR-522-3p, hsa-miR-525-5p,
hsa-miR-526b-3p, hsa-miR-542-3p, hsa-miR-543, hsa-miR-544a, hsa-miR-545-3p, hsa-miR-545-5p, hsa-miR-548a-3p, hsa-miR-548ae-3p, hsa-miR-548ah-3p, hsa-miR-548aj-3p, hsa-miR-548am-3p, hsa-miR-548ao-5p, hsa-miR-548aq-3p, hsa-miR-548ar-3p, hsa-miR-548au-3p, hsa-miR-548ax, hsa-miR-548az-3p, hsa-miR-548e-3p, hsa-miR-548f-3p, hsa-miR-548g-3p, hsa-miR-548j-3p, hsa-miR-548p, hsa-miR-548x-3p, hsa-miR-552-5p, hsa-miR-557,
hsa-miR-5571-5p, hsa-miR-5579-3p, hsa-miR-558, hsa-miR-5584-3p, hsa-miR-5585-5p, hsa-miR-5586-3p, hsa-miR-5589-5p, hsa-miR-5590-3p, hsa-miR-561-5p, hsa-miR-5680, hsa-miR-5688, hsa-miR-5691, hsa-miR-5692a, hsa-miR-5692b, hsa-miR-5692c, hsa-miR-5693, hsa-miR-5694, hsa-miR-5698, hsa-miR-5699-3p, hsa-miR-580-5p, hsa-miR-583, hsa-miR-584-5p, hsa-miR-590-3p, hsa-miR-590-5p, hsa-miR-593-3p,
hsa-miR-595, hsa-miR-596, hsa-miR-599, hsa-miR-603, hsa-miR-605-5p, hsa-miR-6068, hsa-miR-607, hsa-miR-6086, hsa-miR-6088, hsa-miR-6089, hsa-miR-612, hsa-miR-6134, hsa-miR-615-3p, hsa-miR-619-5p, hsa-miR-620, hsa-miR-623, hsa-miR-627-3p, hsa-miR-642a-5p, hsa-miR-644a, hsa-miR-646, hsa-miR-6499-3p, hsa-miR-650, hsa-miR-6501-3p, hsa-miR-6504-3p, hsa-miR-6506-5p,
hsa-miR-6507-3p, hsa-miR-6507-5p, hsa-miR-6509-5p, hsa-miR-6510-3p, hsa-miR-6511a-5p, hsa-miR-6512-3p, hsa-miR-6513-3p, hsa-miR-6513-5p, hsa-miR-6515-5p, hsa-miR-6516-5p, hsa-miR-652-3p, hsa-miR-655-5p, hsa-miR-661, hsa-miR-665, hsa-miR-671-5p, hsa-miR-6716-5p, hsa-miR-6720-5p, hsa-miR-6722-3p, hsa-miR-6724-5p, hsa-miR-6731-5p, hsa-miR-6732-3p, hsa-miR-6734-3p, hsa-miR-6734-5p, hsa-miR-6735-5p, hsa-miR-6738-3p,
hsa-miR-6738-5p, hsa-miR-6740-5p, hsa-miR-6741-3p, hsa-miR-6741-5p, hsa-miR-6746-5p, hsa-miR-6748-5p, hsa-miR-6752-3p, hsa-miR-6753-5p, hsa-miR-6756-3p, hsa-miR-6759-5p, hsa-miR-6760-5p, hsa-miR-6765-3p, hsa-miR-6769a-3p, hsa-miR-6769b-3p, hsa-miR-6771-5p, hsa-miR-6773-3p, hsa-miR-6773-5p, hsa-miR-6778-3p, hsa-miR-6778-5p, hsa-miR-6779-5p, hsa-miR-6780a-3p, hsa-miR-6780a-5p, hsa-miR-6780b-5p, hsa-miR-6783-5p, hsa-miR-6785-5p,
hsa-miR-6787-3p, hsa-miR-6788-5p, hsa-miR-6789-3p, hsa-miR-6791-3p, hsa-miR-6791-5p, hsa-miR-6793-3p, hsa-miR-6793-5p, hsa-miR-6794-5p, hsa-miR-6796-5p, hsa-miR-6797-5p, hsa-miR-6798-5p, hsa-miR-6799-5p, hsa-miR-6800-5p, hsa-miR-6801-5p, hsa-miR-6802-5p, hsa-miR-6805-3p, hsa-miR-6807-5p, hsa-miR-6808-5p, hsa-miR-6815-5p, hsa-miR-6818-3p, hsa-miR-6829-3p, hsa-miR-6830-5p, hsa-miR-6832-3p, hsa-miR-6836-3p, hsa-miR-6838-5p,
hsa-miR-6840-3p, hsa-miR-6847-3p, hsa-miR-6849-3p, hsa-miR-6849-5p, hsa-miR-6851-5p, hsa-miR-6854-5p, hsa-miR-6860, hsa-miR-6865-5p, hsa-miR-6870-5p, hsa-miR-6875-3p, hsa-miR-6879-5p, hsa-miR-6881-3p, hsa-miR-6882-3p, hsa-miR-6883-5p, hsa-miR-6884-5p, hsa-miR-6888-3p, hsa-miR-6890-3p, hsa-miR-6892-3p, hsa-miR-6893-5p, hsa-miR-6895-3p, hsa-miR-7-1-3p, hsa-miR-7-2-3p, hsa-miR-7106-5p, hsa-miR-7111-3p, hsa-miR-7111-5p,
hsa-miR-7150, hsa-miR-7151-3p, hsa-miR-7156-3p, hsa-miR-7160-5p, hsa-miR-7515, hsa-miR-759, hsa-miR-760, hsa-miR-766-3p, hsa-miR-770-5p, hsa-miR-7703, hsa-miR-7705, hsa-miR-7843-5p, hsa-miR-7852-3p, hsa-miR-7974, hsa-miR-802, hsa-miR-8063, hsa-miR-8066, hsa-miR-8074, hsa-miR-8082, hsa-miR-8083, hsa-miR-8085, hsa-miR-8485, hsa-miR-874-5p, hsa-miR-877-3p, hsa-miR-887-5p,
hsa-miR-891a-3p, hsa-miR-892c-3p, hsa-miR-9-5p, hsa-miR-92a-3p, hsa-miR-92b-3p, hsa-miR-93-5p, hsa-miR-939-3p, hsa-miR-940, hsa-miR-95-3p, hsa-miR-95-5p, hsa-miR-96-5p, hsa-miR-98-5p

microRNA set: endoplasmic reticulum tubular network organization (GO:0071786)
